Organism: Homo sapiens
Source: Harmonizome dataset DisGeNET Gene-Disease Associations
Set type: disease
Association: gene-disease associations curated from genetic association studies
Measurement: genetic association by data aggregation from genome-wide association and other genetic association studies

Genes (7):
- LMNA (lamin A/C)
- LMNB1 (lamin B1)
- AGL (amylo-alpha-1,6-glucosidase and 4-alpha-glucanotransferase)
- LMNB2 (lamin B2)
- CASR (calcium sensing receptor)
- LEP (leptin)
- REEP1 (receptor accessory protein 1)

Set: Acquired Partial Lipodystrophy
Link: https://www.disgenet.org/browser/0/1/0/C0220989
